Organism: Gallus gallus
Source: singleCellBase
Tissue: Muller glia

Markers, PMID 33004674 (3):
- PROX1 (prospero homeobox 1)
- CALB2 (calbindin 2)
- TFAP2B (transcription factor AP-2 beta)

Cell type: Amacrine cells, Muller glia
Papers: Gene regulatory networks controlling vertebrate retinal regeneration
